Organism: Homo sapiens
Source: Enrichr library Rare Diseases AutoRIF Gene Lists
Set type: genes associated with a disease
Resource: https://amp.pharm.mssm.edu/geneshot/

Genes (50):
- ABO (ABO, alpha 1-3-N-acetylgalactosaminyltransferase and alpha 1-3-galactosyltransferase)
- ACE (angiotensin I converting enzyme)
- ADIPOR2 (adiponectin receptor 2)
- ASL (argininosuccinate lyase)
- BAD (BCL2 associated agonist of cell death)
- BCR (BCR activator of RhoGEF and GTPase)
- CCL2 (C-C motif chemokine ligand 2)
- CCL20 (C-C motif chemokine ligand 20)
- CCL4 (C-C motif chemokine ligand 4)
- CCR5 (C-C motif chemokine receptor 5)
- CCR6 (C-C motif chemokine receptor 6)
- CD14 (CD14 molecule)
- CD163 (CD163 molecule)
- CD4 (CD4 molecule)
- CD68 (CD68 molecule)
- CRP (C-reactive protein)
- CTLA4 (cytotoxic T-lymphocyte associated protein 4)
- DHODH (dihydroorotate dehydrogenase (quinone))
- EMB (embigin)
- FOXP3 (forkhead box P3)
- FYN (FYN proto-oncogene, Src family tyrosine kinase)
- GAL (galanin and GMAP prepropeptide)
- GCA (grancalcin)
- GPT (glutamic--pyruvic transaminase)
- HLA-B (major histocompatibility complex, class I, B)
- ICAM1 (intercellular adhesion molecule 1)
- IFNB1 (interferon beta 1)
- IGHMBP2 (immunoglobulin mu DNA binding protein 2)
- IL10 (interleukin 10)
- IL17C (interleukin 17C)
- IL17D (interleukin 17D)
- IL21 (interleukin 21)
- IL6 (interleukin 6)
- ITCH (itchy E3 ubiquitin protein ligase)
- KIT (KIT proto-oncogene, receptor tyrosine kinase)
- LGALS3 (galectin 3)
- LYN (LYN proto-oncogene, Src family tyrosine kinase)
- MAL (mal, T cell differentiation protein (MAL blood group))
- MIP (major intrinsic protein of lens fiber)
- NODAL (nodal growth differentiation factor)
- NOS2 (nitric oxide synthase 2)
- RELA (RELA proto-oncogene, NF-kB subunit)
- REN (renin)
- SPP1 (secreted phosphoprotein 1)
- SRI (sorcin)
- SSB (small RNA binding exonuclease protection factor La)
- TLR4 (toll like receptor 4)
- TLR8 (toll like receptor 8)
- TNF (tumor necrosis factor)
- TNFRSF18 (TNF receptor superfamily member 18)

Set: Giant cell myocarditis
